# GOMF_OXIDOREDUCTASE_ACTIVITY_ACTING_ON_THE_CH_CH_GROUP_OF_DONORS_QUINONE_OR_RELATED_COMPOUND_AS_ACCEPTOR

Organism: Mus musculus
Source: MSigDB 2026.2.Mm, GO molecular function

oxidoreductase activity, acting on the CH-CH group of donors, quinone or related compound as acceptor

Members (5):
- Sdhd (succinate dehydrogenase complex, subunit D, integral membrane protein)
- Sdha (succinate dehydrogenase complex, subunit A, flavoprotein (Fp))
- Dhodh (dihydroorotate dehydrogenase)
- Sdhb (succinate dehydrogenase complex, subunit B, iron sulfur (Ip))
- Sdhc (succinate dehydrogenase complex, subunit C, integral membrane protein)

Exact source: GO:0016635
